Gene list: Translesion Synthesis By Y Family DNA Polymerases Bypasses Lesions On DNA Template R-HSA-110313
Species: Homo sapiens
Database: Enrichr library Reactome 2022
Set type: genes taking part in a curated pathway
Resource: https://reactome.org/download-data

Genes (39):
ISG15, REV1, UBB, POLD2, REV3L, UBA7, POLD1, RFC2, RFC4, POLE, SPRTN, POLK, POLR1B, UFD1, POLH, POLE4, POLR1A, POLE2, RPS27A, NPLOC4, POLE3, TRIM25, RFC3, RFC5, POLD3,
RCHY1, PCLAF, USP43, POLI, POLD4, SLC19A1, PCNA, UBA52, MAD2L2, UBC, VCP, USP32, UBE2L6, RPA3
